NONHSAG010677
Homo sapiens, miEAA, NPInter precursor

microRNAs (6):
hsa-mir-448, hsa-mir-98, hsa-mir-216b, hsa-mir-320a, hsa-mir-196a-2, hsa-mir-411
